Gene set: Eosinophil Activation and Degranulation in Asthma
Species: Homo sapiens
Database: Enrichr library Elsevier Pathway Collection
Set type: genes taking part in a curated pathway
Resource: http://www.transgene.ru/disease-pathways/

Genes (44):
- CCL11 (C-C motif chemokine ligand 11)
- CCL24 (C-C motif chemokine ligand 24)
- CCL26 (C-C motif chemokine ligand 26)
- CCR3 (C-C motif chemokine receptor 3)
- CEBPA (CCAAT enhancer binding protein alpha)
- CEBPB (CCAAT enhancer binding protein beta)
- CREBBP (CREB binding lysine acetyltransferase)
- EPX (eosinophil peroxidase)
- FCER2 (Fc epsilon receptor II)
- GNA14 (G protein subunit alpha 14)
- GNA15 (G protein subunit alpha 15)
- GNAI1 (G protein subunit alpha i1)
- GNAI2 (G protein subunit alpha i2)
- GNAI3 (G protein subunit alpha i3)
- GNAQ (G protein subunit alpha q)
- IL5 (interleukin 5)
- ITPR1 (inositol 1,4,5-trisphosphate receptor type 1)
- LIMK1 (LIM domain kinase 1)
- LIMK2 (LIM domain kinase 2)
- LTB4R (leukotriene B4 receptor)
- LTB4R2 (leukotriene B4 receptor 2)
- MADCAM1 (mucosal vascular addressin cell adhesion molecule 1)
- MAP2K1 (mitogen-activated protein kinase kinase 1)
- MAP2K2 (mitogen-activated protein kinase kinase 2)
- MAPK1 (mitogen-activated protein kinase 1)
- MAPK3 (mitogen-activated protein kinase 3)
- MYL9 (myosin light chain 9)
- PAK1 (p21 (RAC1) activated kinase 1)
- PLCB1 (phospholipase C beta 1)
- PRG2 (proteoglycan 2, pro eosinophil major basic protein)
- PTGDR2 (prostaglandin D2 receptor 2)
- RAC1 (Rac family small GTPase 1)
- RAF1 (Raf-1 proto-oncogene, serine/threonine kinase)
- RHOA (ras homolog family member A)
- RNASE2 (ribonuclease A family member 2)
- RNASE3 (ribonuclease A family member 3)
- ROCK1 (Rho associated coiled-coil containing protein kinase 1)
- ROCK2 (Rho associated coiled-coil containing protein kinase 2)
- SRC (SRC proto-oncogene, non-receptor tyrosine kinase)
- TAC1 (tachykinin precursor 1)
- TACR1 (tachykinin receptor 1)
- TIAM1 (TIAM Rac1 associated GEF 1)
- VAV1 (vav guanine nucleotide exchange factor 1)
- VCAM1 (vascular cell adhesion molecule 1)
